Factor: IKZF2 (IKAROS family zinc finger 2)
Organism: Homo sapiens
Source: GTRD 20.06 (part 2 of 2)
Method: at least one ChIP-seq meta-cluster of the factor in the promoter, -1000 to +100 bp from the transcription start site

Bound genes, continued:
HSPD1, HSPE1, HSPE1-MOB4, HTRA2, ICAM1, ICE1, ICE2, ID2, ID2-AS1, IDH1, IDH1-AS1, IDI1, IDNK, IDO1, IER2, IFI16, IFI27L2, IFIT1, IFIT3, IFITM2, IFNA2, IFNAR1, IFNG-AS1, IFT38, IFT88,
IGFLR1, IGHV3-63, IGLV6-57, IKBKG, IKZF1, IKZF2, IL10, IL10RA, IL12RB1, IL15, IL16, IL17RD, IL18R1, IL21R, IL23R, IL2RB, IL32, IL40, IL4I1, IL4R, IL5RA, IL6R-AS1, IL6ST, IL6ST-DT, IL7R,
ILDR2, ILRUN, IMMT, INAVA, ING3, INHBE, INKA2, INO80, INO80C, INPP4B, INPP5D, INPP5F, INSR, INTS10, INTS12, INTS13, INTS4, INTS9, INTU, IPO8, IQGAP2, IQSEC1, IQSEC3, IQUB, IRAG2,
IRF1, IRF2BP2, IRF2BPL, IRF5, IRF8, ISG15, ISLR2, IST1, ITGA1, ITGA5, ITGAD, ITGAM, ITGAX, ITGB1, ITGB1-DT, ITGB5, ITGB6, ITGB7, ITIH1, ITPR2, ITPR3, ITPRID2, ITPRIP, ITSN2, IVL,
IWS1, JADE2, JAG1, JMJD1C, JMY, JPX, JUN, KANSL1, KANSL1-AS1, KANTR, KAT2B, KCNAB2, KCTD3, KCTD9, KDM1A, KDM2A, KDM3A, KDM5A, KDSR, KIAA0930, KIAA1217, KIAA1614, KIAA2013, KIF13A, KIF16B,
KIF21A, KIF26B, KIF2C, KIFC1, KLC1, KLF13, KLF2, KLF2-DT, KLHDC2, KLHDC8A, KLHDC9, KLHL2, KLHL22, KLHL5, KLHL6, KLHL9, KLK2, KLRK1, KMT2A, KMT5A, KMT5C, KPNA1, KSR1, KTN1, L3MBTL4,
LACTB, LACTB2-AS1, LAIR1, LAIR2, LAMA3, LAMC1, LAMP1, LAMTOR2, LARGE1, LARGE1-AS1, LASP1, LAT, LAX1, LBX2, LCN15, LCOR, LCORL, LCP1, LDAH, LDB1, LDC1P, LDLRAD4, LDLRAP1, LEKR1, LEPR,
LEPROT, LETM2, LGALS2, LGALS9C, LGALSL, LHPP, LIG1, LIG4, LILRA1, LILRB1, LILRB4, LIMA1, LIMD1, LIN9, LINC00158, LINC00240, LINC00276, LINC00426, LINC00494, LINC00607, LINC00635, LINC00853, LINC00877, LINC00885, LINC00886,
LINC00928, LINC00933, LINC00964, LINC01038, LINC01091, LINC01132, LINC01140, LINC01145, LINC01206, LINC01258, LINC01275, LINC01317, LINC01353, LINC01366, LINC01410, LINC01435, LINC01480, LINC01485, LINC01506, LINC01629, LINC01635, LINC01775, LINC01806, LINC01871, LINC02028,
LINC02090, LINC02174, LINC02202, LINC02288, LINC02391, LINC02392, LINC02404, LINC02453, LINC02583, LINC02608, LINC02615, LINC02642, LINC02724, LINC02898, LINC02901, LINC02955, LINC02980, LINC02983, LINC03052, LINC03062, LINC03234, LINS1, LIPT1, LITAF, LIX1L-AS1,
LLGL2, LMBR1, LMNA, LMNB1, LMNB1-DT, LMO4, LOC100128548, LOC100130357, LOC100130612, LOC100506235, LOC101927344, LOC101927572, LOC101927609, LOC101927702, LOC101928008, LOC101928565, LOC101929408, LOC102723701, LOC105370103, LOC105370460, LOC105370777, LOC105371240, LOC105371279, LOC105371734, LOC105374971,
LOC105375743, LOC105375878, LOC105375924, LOC105376219, LOC105376314, LOC107985688, LOC107986837, LOC124900285, LOC124900375, LOC124902860, LOC124902923, LOC124904631, LOC124904769, LOC124905170, LOC127814295, LOC283683, LOC388282, LONRF1, LOXL2-AS1, LPAR1, LPCAT1, LPGAT1, LRG1, LRIG1, LRP10,
LRP12, LRP2BP, LRP3, LRP6, LRR1, LRRC32, LRRC37B, LRRC43, LRWD1, LSM4, LSP1, LSR, LTAP1, LTBP3, LTBP4, LY75, LY75-CD302, LY86, LY86-AS1, LY9, LYL1, LYPLAL1, LYPLAL1-DT, LYRM1, LYSMD4,
LYST, LZTFL1, LZTS2, MAF1, MAGED2, MAHAC, MALAT1, MALT1, MAP2K2, MAP2K3, MAP3K10, MAP3K11, MAP3K13, MAP3K2, MAP3K2-DT, MAP3K21, MAP3K3, MAP3K6, MAP3K9, MAP3K9-DT, MAP4K2, MAP4K3-DT, MAP7D1, MAPK10, MAPK1IP1L,
MAPK6, MAPK6-DT, MAPK8IP3, MAPKAP1, MARCHF5, MARCHF7, MARF1, MAT2A, MATR3, MBD6, MBNL1, MBTPS1, MCAM, MCCC1, MCFD2, MCL1, MCM10, MCM4, MCM5, MCM7, MCM8-AS1, MDM2, ME2, MEAF6, MED13,
MED26, MEF2A, MEF2C, MEF2D, MEIS2, MEN1, MEOX1, METAP1, METTL1, METTL16, MFF, MGAT1, MGAT3, MGC16275, MGLL, MGP, MGRN1, MIA2, MIB1, MICU1, MID1IP1, MIER2, MILR1, MINDY2, MINDY2-DT,
MIR1207, MIR128-1, MIR155HG, MIR188, MIR22HG, MIR3142HG, MIR3150BHG, MIR3180-5, MIR320A, MIR3613, MIR365BHG, MIR3681HG, MIR3945HG, MIR4290, MIR4425, MIR4437, MIR4449, MIR4487, MIR4493, MIR4513, MIR4521, MIR4638, MIR4674, MIR4725, MIR5091,
MIR5194, MIR532, MIR5696, MIR5700, MIR6083, MIR6089, MIR6509, MIR6747, MIR6813, MIR6821, MIR6853, MIR6888, MIR6892, MIR7-2, MIS18BP1, MISFA, MISP3, MIX23, MKLN1, MKRN2, MLEC, MLH1, MLLT10, MMP9, MND1,
MNDA, MNS1, MNT, MOB3A, MOB3B, MORC3, MORF4L2, MOV10, MPC2, MPHOSPH9, MPND, MPPE1, MPZ, MRFAP1, MROCKI, MROH6, MRPL1, MRPL17, MRPL19, MRPL3, MRPL37, MRPL38, MRPL39, MRPL44, MRPL45,
MRPL54, MRPS12, MRPS25, MRTFA, MS4A1, MSANTD2, MSANTD2-AS1, MSANTD3, MSGN1, MSI2, MSL2, MSL3, MSTO1, MTA3, MTCH1, MTCO3P2, MTCO3P47, MTF2, MTG2, MTHFD2L, MTMR14, MTMR4, MTMR9LP, MTPAP, MTRF1L,
MTSS1, MTUS2, MUC12-AS1, MUC13, MX2, MYBPC2, MYEOV, MYL4, MYL5, MYL6, MYL6B-AS1, MYLIP, MYO15A, MYO16, MYO1B, MYO1C, MYO1D, MYO3B-AS1, MYO5B, MYO9A, MYO9B, MYOF, MZB1, N4BP2, N4BP2L2,
NAA16, NAA50, NADK, NAIF1, NALT1, NANOS3, NANS, NAP1L1, NAPA, NAPG, NAPRT, NAPSB, NAT10, NAXD, NBDY, NBEAL2, NBPF19, NBR2, NCAPD2P1, NCBP1, NCBP2-AS1, NCF2, NCKAP5L, NCOA2, NCOA6,
NCR3, NDFIP2, NDFIP2-AS1, NDUFAF1, NDUFC1, NDUFV2, NEAT1, NECAP1, NEDD4, NEDD4L, NEK6, NEK7, NELFCD, NES, NEU4, NEURL4, NF1, NFAT5, NFATC1, NFATC2IP, NFATC3, NFE2L1, NFIA-AS2, NFKB1, NFKB2,
NFKBIA, NFKBIE, NFKBIL1, NFYC, NGLY1, NHERF1, NHSL3, NIBAN3, NINJ1, NINJ2, NINJ2-AS1, NIPA1, NKG7, NLK, NLRC5, NLRP3, NME1, NME1-NME2, NME2, NMRK1, NOC3L, NOL4L, NOP10, NOP53, NOSIP,
NOTCH1, NOTCH4, NPAT, NPHP3, NPHP3-ACAD11, NPLOC4, NR1D2, NR1H3, NR2F1-AS1, NR2F6, NR4A2, NR6A1, NRCAM, NREP, NRM, NRP2, NRSN2, NRSN2-AS1, NRXN3, NSD3, NSMCE3, NSUN4, NSUN6, NT5C2, NT5E,
NTHL1, NTRK1, NUB1, NUCKS1, NUDT1, NUDT12, NUDT13, NUDT18, NUDT19, NUF2, NUFIP2, NUP88, NUP93, NUTF2, NUTM1, OAS2, OAS3, OCRL, ODAD1, ODAD4, ODC1, ODR4, OGT, OLFM2, OLFML2A,
OMA1, OPA1, OPRL1, ORAI1, ORAI3, OSBPL3, OSGEP, OTUD4, OTULIN-DT, OTULINL, OTX2P2, OVOL1-AS1, OXTR, P2RX5, P2RY11, P2RY12, P2RY6, P2RY8, P3H3, PA2G4, PABPC4, PACSIN2, PAFAH2, PALD1, PAPOLA,
PARG, PARP10, PARP14, PARP8, PARP9, PARVB, PASK, PATL1, PATL1-DT, PAWRP1, PAX8, PAX8-AS1, PAXBP1, PAXIP1, PBK, PBLD, PBX2, PBX3, PCARE, PCBP1-AS1, PCBP4, PCDH1, PCDHGC3, PCED1A, PCM1,
PCNX2, PCSK6-AS1, PCSK7, PDCD1, PDCD1LG2, PDCD4, PDE4A, PDF, PDK1, PDK3, PDLIM2, PDLIM5, PDP2, PDXDC1, PDZD2, PEA15, PEAK3, PEBP4-AS1, PECAM1, PEF1, PELO, PELO-AS1, PER1, PEX2, PFAS,
PFKFB3, PFKFB4, PFKL, PFKM, PFKP, PFN1, PGAM5, PGAP1, PGK1, PGRMC2, PHACTR1, PHC3, PHF1, PHF19, PHF2, PHF23, PHLPP1, PHPT1, PHTF2, PI4KB, PIGC, PIGM, PIGT, PIGX, PIK3AP1,
PIK3R1, PIK3R6, PIKFYVE, PILRA, PIM1, PIN4, PIP4K2B, PIPOX, PITPNM1, PIWIL2, PIWIL4, PKD1, PKIG, PKM, PKN2, PKN3, PLAAT2, PLAT, PLAUR, PLCXD1, PLCXD2, PLD3, PLEKHA8P1, PLEKHG1, PLEKHG2,
PLEKHM1, PLK1, PLK3, PLLP, PLPP6, PLS1, PLSCR1, PMAIP1, PMEL, PMFBP1, PML, PNKD, PNOC, PNPLA6, POC1A, POC5, POGLUT3, POGZ, POLA1, POLA2, POLD4, POLDIP3, POLG, POLG-DT, POLI,
POLK, POLR1B, POLR1H, POLR1HASP, POLR3D, POLR3F, POM121, POMP, PON2, POP4, PORCN, POU2AF1, PPA2, PPFIBP1, PPFIBP2, PPM1A, PPM1D, PPP1CC, PPP1R12A, PPP1R12B, PPP1R16B, PPP1R18, PPP2CB, PPP2R5A, PPP4C,
PPP6R1, PRAG1, PRC1, PRCP, PRDM1, PRDM4, PRDX3, PRIMPOL, PRKAR2A, PRKCD, PRKCE, PRKCH, PRKD3, PRKD3-DT, PRKDC, PRLR, PRMT1, PRMT3, PRMT9, PRP4K, PRPF19, PRPF40A, PRPF40B, PRRC2A, PRRG2,
PRRG4, PRRT2, PRXL2C, PSD4, PSMA1, PSMB9, PSMC2, PSMC3IP, PSMC3P1, PSMD13, PSMD14-DT, PSORS1C1, PSPH, PSTK, PTBP3, PTCH1, PTEN, PTGFRN, PTGIR, PTK2, PTK2B, PTP4A1, PTP4A2, PTPA, PTPN11,
PTPN12, PTPN13, PTPN22, PTPN6, PTPN7, PTPRF, PTPRG, PUDP, PURB, PURG, PWWP2A, PWWP3A, QPCT, RAB23, RAB30, RAB4B, RAB5B, RAB6A, RABAC1, RABEP1, RABEP2, RAC3, RAD52, RALBP1, RALGAPB,
RALGPS1, RAMAC, RAMP2, RAPGEF5, RAPGEF6, RARA, RARG, RARS1, RASA2, RASGRF1, RASGRP1, RASGRP2, RASGRP3, RASGRP4, RASSF5, RB1-DT, RBBP5, RBIS, RBL1, RBM20, RBM43, RBM47, RBM8A, RBPJ, RC3H2,
RCAN1, RCBTB2, RCC2, RCHY1, RCOR1, RDH13, RDX, REEP3, RELA, REPIN1, REPS1, RERE, RESF1, RETREG2, REV3L, REXO4, RFFL, RFTN1, RFX2-AS1, RGCC, RGL2, RGS1, RGS12, RGS14, RGS19,
RGS20, RGS3, RGS5, RGS9, RHBDF2, RHEX, RHOBTB3, RHOC, RHOH, RHOQ, RHOXF1-AS1, RIC8B, RIF1, RIGI, RIMOC1, RIMS2, RIN3, RIPOR1, RIT1, RLIM, RMC1, RMI1, RMI2, RN7SK, RN7SKP13,
RN7SKP9, RN7SL1, RN7SL132P, RN7SL30P, RN7SL363P, RN7SL38P, RN7SL473P, RN7SL592P, RN7SL623P, RN7SL692P, RNA5SP152, RNA5SP283, RNA5SP82, RNASE6, RND3, RNF103, RNF103-CHMP3, RNF13, RNF135, RNF146, RNF149, RNF166, RNF167, RNF207, RNF213-AS1,
RNF214, RNF32, RNF34, RNF43, RNF5, RNFT2, RNGTT, RNPC3-DT, RNPEP, RNPS1, RNU1-78P, RNU2-34P, RNU2-6P, RNU4-83P, RNU4-9P, RNU5B-4P, RNU5F-1, RNU6-107P, RNU6-1149P, RNU6-1158P, RNU6-1262P, RNU6-1320P, RNU6-163P, RNU6-266P, RNU6-797P,
RNU6-92P, RNU6-951P, RNU7-26P, RNVU1-22, RNVU1-26, RNVU1-28, RNVU1-4, RNY3P11, RORA-AS1, RPA3, RPAIN, RPGRIP1L, RPL17, RPL17-C18orf32, RPL22, RPL23AP6, RPL24, RPL30P12, RPL31P29, RPL32P3, RPL34P6, RPL36A, RPL36A-HNRNPH2, RPL37, RPL39,
RPL4, RPL6, RPL7AP60, RPL7P50, RPL9P24, RPS15AP16, RPS15AP29, RPS20P28, RPS20P29, RPS25P7, RPS26P59, RPS29, RPS3AP18, RPS6KA3, RPS7, RRAGB, RRAGC-DT, RRAS, RRM2B, RRS1, RRS1-DT, RSAD2, RSPH3, RSPO2, RSRP1,
RTCA, RTCB, RTF2, RTN4, RUFY1, RUFY3, RUFY4, RUSC1, RUVBL2, RXRB, S100A2, S100A5, S100PBP, SACM1L, SAE1, SAFB, SAILR, SAMD3, SAMD4B, SAP30, SAP30-DT, SAR1A, SARS2, SART3, SBDS,
SBF2-AS1, SCAF8, SCARF1, SCARNA17, SCARNA2, SCIMP, SCLY, SCML4, SCRT2, SCYL2P1, SCYL3, SDAD1P1, SDC4, SDCBP2, SDHAP2, SDHAP3, SDHB, SDSL, SEC13, SEC14L1, SEC23IP, SEC62, SECISBP2, SEL1L3, SELENOH,
SELENOI, SELENOM, SELENOP, SELL, SELPLG, SEMA3A, SEMA3B, SEMA3E, SEMA4C, SEMA4D, SEMA6A, SEMA7A, SENP7, SEPTIN11, SEPTIN7P1, SEPTIN8, SEPTIN9, SERPINE1, SETD5, SETD9, SETDB1, SETX, SF3A3, SFI1, SFT2D1,
SFT2D3, SFTPB, SGCA, SGPP1, SGPP2, SGSM2, SH2B2, SH2D2A, SH3BP1, SH3BP2, SH3BP5L, SH3GL1, SHARPIN, SHB, SHISA5, SHQ1, SIDT2, SIGLEC15, SIGLEC6, SIK3, SIL1, SIPA1, SIRT1, SKA3, SKIC8,
SKIDA1, SLAMF8, SLC12A6, SLC12A8, SLC15A3, SLC15A4, SLC16A6, SLC1A1, SLC1A4, SLC20A2, SLC22A5, SLC25A25, SLC25A32, SLC25A45, SLC25A46, SLC29A1, SLC2A1, SLC2A5, SLC35B1, SLC35B2, SLC35F5, SLC35H1, SLC36A3, SLC37A2, SLC38A2,
SLC38A2-AS1, SLC38A4-AS1, SLC38A9, SLC39A10, SLC39A11, SLC39A13, SLC39A3, SLC39A7, SLC41A3, SLC43A3, SLC44A1, SLC4A1AP, SLC4A5, SLC51A, SLC51B, SLC60A1, SLC75A1, SLC9A6, SLC9A7, SLCO3A1, SLCO4C1, SLFN11, SLFN12, SLFN13, SLK,
SLX4IP, SMAD3, SMAP2, SMARCA2, SMARCAL1, SMARCC1, SMARCC2, SMARCD2, SMC3, SMCO4, SMG1, SMG1P1, SMG1P5, SMG6, SMIM14, SMIM14-DT, SMIM45, SMNDC1, SMPD1, SMPD4, SMU1, SNAP47, SNAPC3, SNHG11, SNHG29,
SNHG31, SNHG4, SNORA26, SNORA63, SNORD1C, SNORD3J, SNORD49A, SNORD58B, SNORD59A, SNRNP70, SNRPA, SNRPD2, SNTB1, SNTB2, SNU13, SNX10, SNX25, SNX5, SNX8, SOCS3, SORBS1, SORBS3, SORL1, SOS1, SOWAHCP5,
SOX12, SOX2-OT, SP100, SP110, SP2, SP4, SP7, SPACA5, SPAG5, SPAG9, SPART, SPART-AS1, SPAST, SPATA1, SPATA4, SPATA7, SPATC1L, SPECC1, SPG21, SPIB, SPICE1, SPIDR, SPN, SPOP, SPOPL,
SPPL3, SPRED1, SPRED2, SPRR2A, SPRY1, SPRY2, SPTAN1, SPTBN1, SPTLC2, SRA1, SRBD1, SRCAP-AS1, SREBF2, SREK1, SRF, SRGN, SRP19, SRP72P2, SRPRA, SRRT, SRSF4, SRSF5, SRSF8, SSBP1, SSBP2,
SSBP4, SSTR2, SSX2IP, ST3GAL6, ST7-OT4, ST7L, STAG2, STAG3, STAG3L5P, STAP1, STAP2, STARD10, STARD3NL, STAT1, STAT2, STAT5A, STEAP2, STEAP2-AS1, STIL, STIM1, STIM2, STIMATE, STIMATE-MUSTN1, STING1, STK10,
STK17B, STK24, STK3, STK38L, STN1, STOML2, STX18, STX18-AS1, STX6, STXBP5, STXBP5-AS1, SUN1, SUPT7L, SUSD3, SVBP, SYAP1, SYK, SYNCRIP, SYNE2, SYNE3-AS1, SYNGR2, SYNJ2BP, SYNJ2BP-COX16, SYNPO, SYT9-AS1,
SYTL3, SYVN1, TAB2, TAB3, TACC1, TACR2, TACSTD2, TAGLN2, TANK, TAOK2, TAOK3, TAP1, TAP2, TARS1, TARS2, TASL, TATDN3, TBC1D1, TBC1D10C, TBC1D12, TBC1D4, TBC1D5, TBILA, TBKBP1, TBL1XR1,
TBX6, TCEA2, TCF12, TCF3, TCF4, TCF7, TCHP, TCP11L2, TDRD3, TEC, TECPR1, TEDC2-AS1, TENT4B, TESPA1, TET3, TEX14, TEX9, TFAM, TFEB, TFRC, TG, TGFB1, TGFB1I1, TGFB3, TGM5,
TH2LCRR, THAP6, THAP9, THOC1, THOC2, THTPA, THUMPD3-AS1, TIAM1, TICAM1, TIGD1, TIMM23B, TIPARP, TIPE1, TIPIN, TIPRL, TK1, TK2, TLCD1, TLCD3A, TLCD5, TLDC2, TLK1, TLK2, TLL2, TLN1,
TM7SF3, TM9SF2, TMA16, TMBIM1, TMC4, TMC6, TMCC2, TMCO4, TMCO6, TMED2, TMEM116, TMEM128, TMEM130, TMEM132A, TMEM154, TMEM170A, TMEM192, TMEM200A, TMEM209, TMEM229B, TMEM243, TMEM248, TMEM266-AS1, TMEM272, TMEM277P,
TMEM30A-DT, TMEM37, TMEM43, TMEM45A, TMEM63A, TMEM63B, TMEM65, TMEM87B, TMEM8B, TMEM91, TMEM92, TMTC2, TMX1, TNC, TNFAIP2, TNFRSF10B, TNFRSF13B, TNFRSF19, TNFSF15, TNFSF9, TNIP1, TNNI2, TNPO3, TNRC18, TNS4,
TOB2, TOM1, TOM1L2, TOMM40L, TOP1MT, TOP2A, TOP2B, TOP3B, TP53I3, TP63, TPBG, TPD52, TPD52L2, TPI1P2, TPM1, TPM3, TPM4, TPR, TPST2, TPT1, TRAF3IP2-AS1, TRAF3IP3, TRAJ26, TRAJ52, TRAJ7,
TRAM1, TRAP1, TRAPPC3, TREML2, TRGC1, TRGC2, TRGV3, TRGV7, TRGV9, TRIB1, TRIM13, TRIM14, TRIM15, TRIM22, TRIM34, TRIM35, TRIM38, TRIM39, TRIM41, TRIM5, TRIM59, TRIM69, TRIM7, TRIP12, TRIP4,
TRIP6, TRMT1, TSACC, TSC22D3, TSC22D4, TSGA10, TSHZ2, TSLIG3B, TSPAN1, TSPAN10, TSPAN14, TSPYL2, TSR1, TSTD2, TSTD3, TTC21A, TTC21B, TTC3, TTC39A, TTC7A, TTLL9, TTYH2, TUBA4A, TUBA4B, TUBB4B,
TUBG2, TUG1, TULP4, TVP23A, TWF2-DT, TXLNB, TXLNG, TXN, TXN2, TXNDC11, TXNDC12, TXNIP, TXNL4B, TYK2, TYMS, TYSND1, TYW1, TYW3, U2SURP, U2SURP-AS1, U47924.2, UACA, UBA7, UBAP1, UBAP2L,
UBC, UBE2B, UBE2D2, UBE2D3, UBE2M, UBE2Q2P1, UBE2Q2P12, UBE2Q2P13, UBE2R2, UBE2V1, UBE2W, UBE4B, UBOX5, UBR5, UBTF, UCP2, UEVLD, UGDH, UGDH-AS1, ULK3, UMAD1, UNC13D, UPF2, UPP1, UQCC4,
UQCRC2, USF1, USP18, USP22, USP37, USP4, USP48, USP53, USP54, UST, UTP3, VAPA, VARS2, VASH1, VASP, Vault-3, VCF1, VCPIP1, VDR, VEGFA, VGLL4, VIM, VKORC1, VLDLR-AS1, VNN2,
VPS13D, VPS51, VSTM4, VTRNA1-3, VTRNA2-1, WARS1, WASHC2A, WDFY2, WDFY4, WDR11, WDR11-DT, WDR25, WDR37, WDR55, WDR5B, WDR82, WDR91, WEE2-AS1, WHR1, WIPF2, WNT1, WNT10A, WWC3, WWTR1, XBP1,
XPO4, XPO6, YARS1, YJU2, YJU2B, YTHDF2, YTHDF3, YWHAB, YWHAQ, YWHAZ, Y_RNA, Z82244.2, Z93930.2, Z98749.1, Z99774.1, ZAR1L, ZBED11, ZBED2, ZBED8, ZBED8L, ZBTB11, ZBTB20, ZBTB26, ZBTB35, ZBTB38,
ZBTB4, ZC3H7A, ZCCHC2, ZCCHC7, ZDHHC4, ZDHHC7, ZEB1, ZEB1-AS1, ZEB2, ZEB2-AS1, ZFHX2, ZFP36L1, ZFP64, ZFYVE1, ZFYVE26, ZHX1, ZHX1-C8orf76, ZHX2, ZHX3, ZMIZ1, ZMIZ1-AS1, ZMYM1, ZMYM2, ZMYM6, ZNF114,
ZNF136, ZNF148, ZNF155, ZNF175, ZNF181, ZNF182, ZNF19, ZNF2, ZNF20, ZNF205, ZNF213-AS1, ZNF221, ZNF223, ZNF227, ZNF232, ZNF232-AS1, ZNF252P, ZNF263, ZNF274, ZNF280D, ZNF282, ZNF286A, ZNF287, ZNF295-AS1, ZNF3,
ZNF318, ZNF335, ZNF33A, ZNF354B, ZNF385A, ZNF408, ZNF410, ZNF419, ZNF432, ZNF441, ZNF442, ZNF449, ZNF460, ZNF461, ZNF490, ZNF501, ZNF514, ZNF524, ZNF541, ZNF544, ZNF574, ZNF579, ZNF580, ZNF581, ZNF585A,
ZNF605, ZNF609, ZNF625, ZNF628, ZNF638, ZNF639, ZNF641, ZNF655, ZNF658, ZNF674, ZNF674-AS1, ZNF687, ZNF687-AS1, ZNF697, ZNF700, ZNF710, ZNF736, ZNF75D, ZNF76, ZNF782, ZNF791, ZNF799, ZNF808, ZNF81, ZNF821,
ZNF827, ZNF839, ZNF843, ZNF852, ZNRF1, ZNRF2, ZNRF3, ZSCAN16-AS1, ZSCAN23, ZSCAN31, ZSCAN9, ZSWIM3, ZSWIM7, ZSWIM9, ZW10, ZYX
